microRNA set: NONHSAG028166
Species: Homo sapiens
Database: miEAA, NPInter precursor

microRNAs (1):
- hsa-mir-320a
